congenital heart defects, dysmorphic facial features, and intellectual developmental disorder
Caenorhabditis elegans, Alliance of Genome Resources disease annotations

A syndrome characterized by congenital heart defects, dysmorphic facial features, and impaired intellectual developmental that has material basis in heterozygous mutation in the CDK13 gene on chromosome 7p14.1.

Identifier: DOID:0112247
Synonyms: CDK13-Related CHDFIDD; CDK13-RELATED CONDITION; CDK13-Related Disorder; CHDFIDD
Parent terms: is a autosomal dominant disease; is a intellectual disability; is a congenital heart disease; is a syndrome; is a Facies; is a Developmental Disabilities; is a Craniofacial Abnormalities
Evidence codes: IEA electronic annotation

Associated genes (1):
- cdk-12 (Cyclin-dependent kinase 12): implicated via orthology, IEA based on CDK13 (Hsa), Cdk13 (Mmu)
